TG(16:1(9Z)/20:1(11Z)/20:5(5Z,8Z,11Z,14Z,17Z))
Homo sapiens, Harmonizome dataset HMDB Metabolites of Enzymes

Link: http://www.hmdb.ca/metabolites/HMDB48673
Set type: metabolite
Association: protein-metabolite associations by manual literature curation
Measurement: association by literature curation

Genes (34):
APOA1, APOA4, APOA5, APOB, APOC3, APOE, CD36, CEL, CES1, CETP, CPT1A, CPT1B, CPT2, DGAT1, DGAT2, LIPA, LIPC, LIPE, LIPF, LIPG, LPL, MGLL, MOGAT1, MOGAT2, MOGAT3,
MTTP, P4HB, PLB1, PNLIP, PNLIPRP1, PNLIPRP2, PNPLA3, PNPLA4, SLC27A1
